Gene set: Niacinamide (HMDB01406)
Species: Homo sapiens
Database: Enrichr library HMDB Metabolites
Set type: enzymes and proteins linked to a metabolite
Resource: http://www.hmdb.ca/downloads

Genes (16):
ART3, TNKS, SIRT6, BST1, NNMT, ART5, CD38, ART1, PARP3, PNP, NAMPT, PARP1, PARP4, PARP2, TNKS2, ART4
